Organism: Homo sapiens
Source: DISEASES (Jensen lab), knowledge channel; confidence from 1 to 5

Genes annotated directly: confidence 5, MedlinePlus (4):
ATRX, HBA1, HBA2, HBB

Term: ICD10:D56
